# Elevated urinary ureidoisobutyric acid level

Organism: Homo sapiens
Source: Human Phenotype Ontology gene annotations

The amount of ureidoisobutyric acid in the urine, normalized for urine concentration, is above the upper limit of normal. Ureidoisobutyric acid is increased in the urine of patients with beta-ureidopropionase (EC 3.5.1.6) deficiency.

Genes with this phenotype in their diseases (1):
- UPB1 (beta-ureidopropionase 1): beta-ureidopropionase deficiency (OMIM:613161)

Identifier: HP:6000622
Parent terms: is a Elevated urinary monocarboxylic acid level
